positive regulation of mitochondrial ATP synthesis coupled electron transport
Drosophila melanogaster, Gene Ontology annotations

Any process that activates or increases the frequency, rate or extent of mitochondrial ATP synthesis coupled electron transport.

Identifier: GO:1905448
Synonyms: up regulation of mitochondrial ATP synthesis coupled electron transport; up-regulation of mitochondrial ATP synthesis coupled electron transport; upregulation of mitochondrial ATP synthesis coupled electron transport
Parent terms: is a positive regulation of metabolic process; is a regulation of mitochondrial ATP synthesis coupled electron transport
Regulates: positively regulates mitochondrial ATP synthesis coupled electron transport
Aspect: biological process
Evidence codes: IGI genetic interaction; IMP mutant phenotype; ISS sequence or structural similarity

Genes annotated directly (3):
- Chchd2 (Coiled-coil-helix-coiled-coil-helix domain containing 2): acts upstream of, IMP PMID:28589937
- Mics1 (Mitochondrial morphology and cristae structure 1): acts upstream of, IGI with Chchd2 PMID:28589937
- CG2076 (uncharacterized protein): acts upstream of, ISS
